# U6atac snRNA binding (GO:0030624)

Organism: Homo sapiens
Source: miEAA, GO Annotations indirect mature

microRNAs (40):
hsa-let-7g-5p hsa-miR-548ax hsa-miR-10b-5p hsa-miR-759 hsa-miR-92a-3p hsa-miR-3163 hsa-miR-6779-5p hsa-miR-5692c hsa-miR-6883-5p hsa-miR-3689c hsa-miR-7106-5p hsa-miR-3189-5p hsa-miR-4789-3p hsa-miR-4323 hsa-miR-3910 hsa-miR-4640-5p hsa-miR-6856-3p hsa-let-7f-5p hsa-miR-1233-5p hsa-miR-149-3p hsa-miR-548ao-5p hsa-miR-5585-5p hsa-miR-3689a-3p hsa-miR-3714 hsa-miR-6799-5p
hsa-miR-3689b-3p hsa-miR-1273h-5p hsa-miR-30b-3p hsa-miR-4728-5p hsa-miR-1277-5p hsa-miR-6778-5p hsa-miR-548c-3p hsa-miR-378a-5p hsa-miR-5586-3p hsa-miR-506-3p hsa-miR-5692b hsa-miR-6785-5p hsa-miR-124-3p hsa-miR-4726-5p hsa-miR-6780a-5p
